GO term: coronary vasculature development
Species: Rattus norvegicus
Database: Gene Ontology annotations
Description: The process whose specific outcome is the progression of the blood vessels of the heart over time, from its formation to the mature structure.
Identifier: GO:0060976
Synonyms: cardiac blood vessel development; cardiac vasculature development; coronary blood vessel development; heart blood vessel development; heart vasculature development
Parent terms: is a blood vessel development; part of heart development
Child terms with annotated genes: heart capillary growth (1); cardiac vascular smooth muscle cell differentiation (9); coronary vasculature morphogenesis (18)
Aspect: biological process
Evidence codes: IBA biological aspect of ancestor; IEA electronic annotation; ISO sequence orthology; ISS sequence or structural similarity

Genes annotated directly (8):
- Apela (apelin receptor early endogenous ligand): involved in, ISS; IEA
- Apln (apelin): involved in, ISS; IEA
- Aplnr (apelin receptor): involved in, ISS; IEA; ISO
- Bmp4 (bone morphogenetic protein 4): involved in, ISO
- Cfc1 (cryptic, EGF-CFC family member 1): acts upstream of or within, ISO | involved in, IBA
- Cripto (cripto, EGF-CFC family member): involved in, IBA
- Gpc3 (glypican 3): acts upstream of or within, ISO | involved in, ISS
- Nppb (natriuretic peptide B): involved in, ISO

Genes annotated directly: acts upstream of or within, ISO (32):
Dnm2, Megf8, Dync2h1, Ltbp1, Smarca4, Vegfb, Kcnj8, Fuz, Abcc9, Cplane1, Pcsk5, Kif7, Prdm1, Tab1, Ndst1, Robo1, Lrp2, Lrp1, Zbtb14, Mmp21, Ap2b1, Sufu, Dctn5, Myh10, Plxnd1,
Snx17, Adamts6, Pde2a, Ptk7, Cntrl, Prickle1, Smad6

Further genes annotated to more specific terms (24):
Abcg2 Ace Arid2 Fgf2 Gata6 Hand2 Hey2 Mesp1 Mir1 Mir143 Mir145 Mir1a-1 Myocd Notch1 Nrp1 Pdgfrb Setd2 Sgcd Spred1 Srf Tbx1 Tgfbr1 Tgfbr3 Vegfa
